# SP110 (SP110 nuclear body protein)

Organism: Homo sapiens
Source: ChEA3 tissue library, prostate
Content: genes co-expressed with the factor in samples of this tissue

Co-expressed genes (300):
IFITM1, MX1, SLC9A9, SP140, IFIH1, HERC6, PARP9, OAS1, RP11-6L6.2, IGFBP7, GHRL, FGD5, DDX60L, DDX60, LGALS9, RPL23AP32, C3orf86P, AC090958.5, CMPK2, OAS2, ACMSD, NT5C1B, ULK4, ADH1C, GPAA1P2,
RTP4, GRIP2, RSAD2, ISL1, LEFTY2, PARP14, RP13-512J5.1, RFTN1, CD96, CACNA2D3, SEC16B, KIAA0040, SAMD9L, SNCAIP, MX2, SSUH2, THBS3, RUFY4, SH3BP5, RPL23AP34, B3GNT7, ACYP2, STAT1, ZKSCAN7, UBA7,
HSD17B13, CR1, IFIT1, EGFLAM, ANKRD18DP, RASGRF2, KIF28P, AC131097.4, TNFSF10, SNRK, RBM5, PLGLB1, RP11-434D12.1, IL21R, ADH1A, RP11-141C7.2, AC108938.5, DTX3L, SP100, IRF2, RIGI, PLB1, CCDC180, GNRHR, LMCD1,
RHOQ, RPS21P4, RP11-52B19.10, CCDC192, LAT, SLC22A4, RP11-1223D19.1, KRT18P31, CD48, PRICKLE2, API5P2, CNTN4, TLR2, ZC3H12B, LILRA6, ITPRIPL2, FAP, NPR1, ERICH6, IFITM3, PSMB9, RPL23AP1, RP11-495P10.10, CD180, EIF2AK3,
RP11-497H16.7, KCNJ13, RP11-690I21.3, RMDN2, FMO2, STAT4, FAM3D, RNASE4, IFIT3, ADCY10P1, RNF103, CD34, ARHGAP25, OSTN, LGALS8, GPR55, TRIM17, TRIL, ADH1B, SDHAP1, ZNF512, AC068279.3, RNF149, TACR1, FER1L5,
LINC00431, BTN3A1, TRGV8, SETMAR, HLA-DRB6, DIRC3, CTC-250P20.2, CLK1, ADGRE1, HMGN2P28, SSPN, CCR5, SASH3, BST2, TRGV2, SLC40A1, ALG1L2, EMCN, MRLN, RP11-553K23.2, RP11-301M17.1, CHL1, SLC71A3P, GIMD1, RPL23AP53,
PID1, RP11-1277A3.2, FAM231D, GPAA1P1, HRH2, CHN1, RP4-777O23.3, CALHM6, ACVR2A, CDK15, ABCB1, CADM3, NRP2, OR2A9P, AC009120.3, AC092651.1, TRGV3, EMP2, TPRG1, PGBD4P3, SLIT3, INHCAP, NAP1L5, RBMY2CP, RBMY2DP,
TOX, CAPN3, CD99P1, LMOD1, TRIM26BP, IFI44L, SNX20, SLC24A3, CCRL2, TPTEP1, LIMS3, TRMT44, CX3CR1, PLCL2, DNAJC27, NPIPP1, PLEKHA2, LILRB4, CIDEC, NFATC3, TRBV27, CCR1, LDB2, SUGT1, AC007272.3,
CLEC19A, ADIPOQ, DKK2, NBPF14, EIF4ENIF1, HMGN2P20, FRZB, GPR146, CYP4F24P, CEP164P1, CRHBP, ENPP7P4, MEF2C, AAMDC, MMRN2, CHMP4A, SLC19A3, BTN3A3, WIPF1, CIRSR, PRSS51, ZNF860, ITLN2, RP11-894J14.5, GABARAPL1,
XXBAC-BPG181B23.6, LMO7DN, ADPRH, HMBOX1, CFAP47, SPATS2L, BMS1P2, CDX1, RRN3P1, FILIP1, HAAO, SLC23A3, GBGT1, SNTG2, HCG22, PINK1, HTR2A, HCG27, AP1B1P1, BP-2171C21.2, GPR79P, DEFB109A, RP3-454G6.2, ITGA9, XAF1,
RBBP4P2, REV1, AC007283.4, CATIP, UPK1A, DGKK, HTR2B, SRGAP3, TRIOBP, HMGB3P20, GIMAP8, AC144568.4, PLEK, KIZ, PLGLB2, P2RY8, CFH, TRGV4, GPR78, BMS1P17, AL365273.1, RP11-119J18.1, SAMD9, MS4A15, ZNF337,
DASS-23B5.1, ZNF154, SELP, TSSK1B, RP11-119D9.4, APOL3, GLYCTK, FAM153B, FYB1, RPL23AP18, POLR1HASP, RP11-504P24.3, GCSHP3, TRAF3IP3, TRDC, OR2A4, CIBAR1, CTD-2666L21.1, PA2G4P4, RP11-260N14.1, FAM13A, ADHFE1, ATP6AP1L, SPINK8, THUMPD2
